GO term: negative regulation of protein transport
Species: Gallus gallus
Database: Gene Ontology annotations
Description: Any process that stops, prevents, or reduces the frequency, rate or extent of the directed movement of a protein into, out of or within a cell, or between cells, by means of some agent such as a transporter or pore.
Identifier: GO:0051224
Synonyms: down regulation of protein transport; down-regulation of protein transport; downregulation of protein transport
Parent terms: is a negative regulation of transport; is a regulation of protein transport; is a negative regulation of protein localization; is a negative regulation of establishment of protein localization
Regulates: negatively regulates protein transport
Child terms with annotated genes: negative regulation of Golgi to plasma membrane protein transport (4); negative regulation of protein secretion (30); negative regulation of intracellular protein transport (12); negative regulation of retrograde protein transport, ER to cytosol (6)
Aspect: biological process
Evidence codes: IEA electronic annotation

Genes annotated directly (1):
- PPM1F (protein phosphatase, Mg2+/Mn2+ dependent 1F): involved in, IEA

Further genes annotated to more specific terms (52):
YWHAE, UFM1, SERGEF, LYPLA1, GNAZ, ERP29, YOD1, CHGA, MDFIC, PARK7, HTR1F, SYT4, FOXO1, UBAC2, CHP1, RHBDF1, NR1H3, YWHAB, RAB11FIP3, A0A8V0ZHM1, UBE2G2, KCNJ11, RHBDF2, INHBB, CD36,
DRD4, FAM3D, RSAD2, IGF1, RAB23, LOC107051846, UBE2J1, SRRM3, BARD1, RANGAP1, ADRA2A, DERL3, FERMT1, REST, FAM76B, FRMD4A, CCN3, RAB11FIP1, CSK, CD200, PKDCCA, ERLEC1, LYPLAL1, DRD2, SIRT4,
KLF7, ABCC8
